Organism: Mus musculus
Source: Enrichr library MGI Mammalian Phenotype 2017
Set type: genes associated with a phenotype

Genes (52):
- Efs (embryonal Fyn-associated substrate)
- Man2a1 (mannosidase 2, alpha 1)
- Nlrp6 (NLR family, pyrin domain containing 6)
- Stat6 (signal transducer and activator of transcription 6)
- Vsir (V-set immunoregulatory receptor)
- Itgb2 (integrin beta 2)
- Fasl (Fas ligand)
- Tnfrsf9 (tumor necrosis factor receptor superfamily, member 9)
- Gnai2 (G protein subunit alpha i2)
- Abcb1b (ATP-binding cassette, sub-family B member 1B)
- Tbk1 (TANK-binding kinase 1)
- Il2 (interleukin 2)
- Tnip1 (TNFAIP3 interacting protein 1)
- Tank (TRAF family member-associated Nf-kappa B activator)
- Jchain (immunoglobulin joining chain)
- Il13ra2 (interleukin 13 receptor, alpha 2)
- Lyn (Lyn proto-oncogene, Src family tyrosine kinase)
- Timd4 (T cell immunoglobulin and mucin domain containing 4)
- Il4 (interleukin 4)
- Rel (Rel proto-oncogene, NFKB subunit)
- Il13ra1 (interleukin 13 receptor, alpha 1)
- Reg3g (regenerating islet-derived 3 gamma)
- Nfatc1 (nuclear factor of activated T cells, cytoplasmic, calcineurin dependent 1)
- Nipal3 (NIPA-like domain containing 3)
- Pdcd1 (programmed cell death 1)
- Birc3 (baculoviral IAP repeat-containing 3)
- Nfkbia (nuclear factor of kappa light polypeptide gene enhancer in B cells inhibitor, alpha)
- Ch25h (cholesterol 25-hydroxylase)
- Fas (Fas cell surface death receptor)
- Bbx (bobby sox HMG box containing)
- Pik3c2a (phosphatidylinositol-4-phosphate 3-kinase catalytic subunit type 2 alpha)
- Npy1r (neuropeptide Y receptor Y1)
- Mir150 (microRNA 150)
- Ptpn6 (protein tyrosine phosphatase, non-receptor type 6)
- Spta1 (spectrin alpha, erythrocytic 1)
- Cyld (CYLD lysine 63 deubiquitinase)
- Rgs13 (regulator of G-protein signaling 13)
- Ptprc (protein tyrosine phosphatase receptor type C)
- Fcgr2b (Fc receptor, IgG, low affinity IIb)
- Was (Wiskott-Aldrich syndrome)
- Gpr132 (G protein-coupled receptor 132)
- Jak1 (Janus kinase 1)
- Cd81 (CD81 antigen)
- Ash1l (ASH1 like histone lysine methyltransferase)
- Hmgn5 (high-mobility group nucleosome binding domain 5)
- Il6st (interleukin 6 signal transducer)
- Inca1 (inhibitor of CDK, cyclin A1 interacting protein 1)
- Prkcd (protein kinase C, delta)
- Pycard (PYD and CARD domain containing)
- Il2ra (interleukin 2 receptor, alpha chain)
- Ighm (immunoglobulin heavy constant mu)
- Myd88 (myeloid differentiation primary response gene 88)

Gene set: MP:0002495 increased IgA level
